ZNF799 (zinc finger protein 799)
Homo sapiens, ChEA3 tissue library, hematopoietic

Content: genes co-expressed with the factor in samples of this tissue

Co-expressed genes (300):
OR6C1, TLK2, CTC-311G1.1, ZNF92P1Y, ZNF699, RP11-224P11.1, ELOCP18, SMG7, TEX21P, OR5BS1, ZNF736, RP11-274M17.2, RP11-252I14.2, FAHD1, ACKR2, RGS17P1, ARF6, C16orf96, SNRPD2P1, POLR3C, ANKRD36P1, IFT172, DPEP2, CTC-338M12.13, DEFB122,
CBX3P2, DENND1B, RPL36P16, LDB2, GALNT7, RP11-234A1.1, PAQR3, EFR3A, GABRG2, PAGE4, ZNF736P10Y, ZNF675, CH17-260O16.1, MARK4, KANK2, USP10, MC2R, AC010153.3, RP11-361A23.2, RP11-342M1.6, AC096553.5, CDC5L, RP11-128B16.5, MKRN4P, RP1-168P16.3,
NF1P2, TPTE2P6, NDUFA5P1, AC009950.1, RP11-798K23.3, EIF1P6, TOMM20P1, HNRNPH1P2, AQP5, BRICD5, FBXO3, TBC1D32, ZNF577, AC010967.1, NUP98, TAS2R20, C18orf63, TEKTIP1, PDCL3P6, RPL23AP66, DYNC1LI1, OLAH, AKR1D1, NDUFA5, TBPL2,
RP11-1E1.2, IRAG2, NOTO, NRAS, AC008074.1, DNAH7, ARIH1, MKRN1, NUBP1, MLPH, FNDC9, LSM8, LAPTM5, PHKG1, CH17-60O17.6, NFX1, AP000445.1, RSF1, KLC2, RP11-613H2.1, NDUFA5P12, RP1-101G11.2, RP11-405A12.1, FAAP24, FANCD2OS,
CLDN19, TMCO2, GRM4, MIOS, CICP12, PPIL3, CYP17A1, RP4-764D2.1, PPP1R14BP2, PDK2, PDCL3, TNNI1, OR2X1P, LRRC8E, TMED5, GTF2IRD2, CTPS1, ZNF254, VTI1A, IGHV3-32, FFAR1, ADTRP, AC079907.1, DPM3, PIGK,
RERG, CIITA, DNM1P51, AC093826.1, STIM1, COA5, SYT17, RPL7P32, BCRP3, CTD-2192J16.17, HNRNPH1, RARS1P1, ANKRD40, BCRP2, ZNF736P8Y, C4orf46, GPBP1, ZNF213, INTS14, NEU3, SSU72, ARRDC5, HMGN1P20, COMMD3-BMI1, DENND2A,
RP11-609L3.2, RP1-281H8.3, TAC4, LMX1B, FAM197Y2, ATPAF2, RP11-10F11.2, RPL30P11, FFAR4, C2orf15, SEPTIN4, PAXIP1, CHP2, AC131263.1, NPHS1, IGHV3-29, RP11-347C12.3, PSG5, ARK2C, YJU2B, HMCN2, SOX4, RP11-345J4.6, MRPL19, CLEC20A,
IFNLR1, NOS3, RGS12, PIK3C2B, TM4SF20, GLRXP3, HABP2, CELP, CEP20, RP1-76C18.1, SLC28A2, ELOCP19, CLOCK, TAPT1, LRRC37A5P, TMPRSS13, TNFRSF21, REDIC1, TMEM245, DNAJC7, P2RX6, CDKL3, TRIAP1, CNTNAP1, HSPA4L,
PRODH, NUB1, UBE2D3, PRKN, MKRN5P, GPR83, GADL1, IYD, RP11-10L12.1, NCBP2, GAPDHP45, TTLL9, TSSK3, RNF168, RP11-480I12.9, CNPY4, RPL17P1, HMGN1P35, ASAP3, ASB4, STRN3, BORCS7-ASMT, USP22, MALSU1, ERI1,
WDR20, RP11-492D6.3, KCNC2, ODAPH, PXDNL, P2RX5-TAX1BP3, IMMT, SEC61A2, CHRD, SKIL, MINDY4, RP11-535M15.2, EXOSC6, CTC-281F24.3, UQCRC2P1, SDS, KIAA1191, PXDN, VBP1, F2R, MRLN, SARDH, ZNF626, AC007563.4, RP11-809N15.3,
CASD1, P4HA3, ATG10, SOX7, OTUD6A, PAIP2, DRAXIN, RP11-260N14.1, CLCN2, PPP3CA, ZNF365, SLC7A9, CYP3A43, C8G, RP11-108O10.8, PCMTD2, LSM3P4, FAM197Y8, RP1-319M7.2, TCP1P1, TMEM213, ADAM29, LAPTM4A, ODR4, UBE4A,
NPY, PDILT, MAP1LC3B, TOP6BL, ASAH2B, SIM2, RP11-467M13.3, TIPE3, ZNF485, ERCC8, ZNF33A, MOGAT3, CD209, OR5AM1P, ZNF969P, SAMD5, HACE1, LRRC74BNL, MPLKIP, MED22, WTIP, GBP6, YPEL5, IL12A, AC024060.1
